T helper 2(Th2) cell, Breast, Breast Cancer
Mus musculus, CellMarker 2.0

Cell Ontology: CL:0000546
Papers: Inhibition of Hedgehog signaling reprograms the dysfunctional immune microenvironment in breast cancer. Oncoimmunology 2019 (PMID 30723576)
Tissue: Breast
Condition: Breast Cancer

Marker genes (3):
- Cd3e (CD3 antigen, epsilon polypeptide): reported as CD3; experiment (PMID 30723576)
- Cd4 (CD4 antigen): experiment (PMID 30723576)
- Gata3 (GATA binding protein 3): experiment (PMID 30723576)
